Disease: Griscelli syndrome type 3
Species: Rattus norvegicus
Database: Alliance of Genome Resources disease annotations
Description: A Griscelli syndrome characterized by isolated silvery gray sheen of the hair and hypopigmentation of the skin that has material basis in mutation in the MLPH or MYO5A genes.
Identifier: DOID:0060834
Synonyms: Griscelli-Prunieras syndrome type 3; Griscelli-Pruniéras syndrome type 3; GS3; Hypomelanosis with no immunologic or neurologic manifestations; MLPH-RELATED CONDITION
Parent terms: is a Griscelli syndrome
Evidence codes: IEA electronic annotation

Associated genes (1):
- Mlph (melanophilin): implicated via orthology, IEA based on MLPH (Hsa)
